Organism: Arabidopsis thaliana
Source: Gene Ontology annotations
Aspect: molecular function
Evidence codes: IDA direct assay; IEA electronic annotation; ISS sequence or structural similarity

Genes annotated directly (4):
- CYP710A1 (cytochrome P450, family 710, subfamily A, polypeptide 1): enables, IDA PMID:16531502; IEA
- CYP710A2 (cytochrome P450, family 710, subfamily A, polypeptide 2): enables, IDA PMID:16531502; IEA
- CYP710A3 (cytochrome P450, family 710, subfamily A, polypeptide 3): enables, IEA; ISS
- CYP710A4 (cytochrome P450, family 710, subfamily A, polypeptide 4): enables, IDA PMID:17909855; IEA; ISS

GO term: C-22 sterol desaturase (NADPH) activity
Catalysis of the reaction: 5-dehydroepisterol + H+ + NADPH + O2 = ergosta-5,7,22,24(28)-tetraen-3beta-ol + 2 H2O + NADP+. This reaction is the introduction of a double bond between the C-22 and C-23 carbons of certain sterols. Also converts sitosterol and 24-epi-campesterol to stigmasterol and brassicasterol, respectively.
Identifier: GO:0000249
Parent terms: is a sterol desaturase activity
